uracil catabolic process
Caenorhabditis elegans, Gene Ontology annotations

The chemical reactions and pathways resulting in the breakdown of uracil, 2,4-dioxopyrimidine, one of the pyrimidine bases occurring in RNA, but not in DNA.

Identifier: GO:0006212
Synonyms: uracil breakdown; uracil catabolism; uracil degradation
Parent terms: is a pyrimidine nucleobase catabolic process; is a uracil metabolic process
Aspect: biological process
Evidence codes: IBA biological aspect of ancestor; IDA direct assay; IMP mutant phenotype; ISS sequence or structural similarity

Genes annotated directly (3):
- upb-1 (Beta-ureidopropionase): involved in, IDA PMID:20840592
- upp-1 (Uridine and thymidine phosphorylase): involved in, IMP PMID:19645718
- dpyd-1 (Dihydropyrimidine dehydrogenase): involved in, ISS; IBA
